SDH2 (Saccharomyces cerevisiae): relations recorded in curated interaction databases

SDH2 interacts with CCR4 (BioGRID) [PMID 29158339]; COQ9 (BioGRID) [PMID 28539364]; NAB2 (BioGRID) [PMID 19840948]; NFU1 (BioGRID) [PMID 27532773]; SDH1 (IntAct/BioGRID) [PMID 8120006, 16429126, 23043141].
SDH2 is affected by FAD (IntAct) [PMID 11803020, 14681455]; Fe2S2 iron-sulfur cluster (IntAct) [PMID 11803020, 14681455]; heme (IntAct) [PMID 11803020, 14681455]; tetra-mu3-sulfido-tetrairon (IntAct) [PMID 11803020, 14681455]; tri-mu-sulfido-mu3-sulfido-triiron (IntAct) [PMID 11803020, 14681455].
SDH2 is in a complex with SDH1 (IntAct) [PMID 11803020, 14681455].